Organism: Homo sapiens
Source: KEA3, KinomeScan library
Content: kinases bound by a drug in KINOMEscan assays

Kinases bound (2):
EGFR, GAK

Set: Erlotinib
